Organism: Homo sapiens
Source: Gene Ontology annotations
Aspect: biological process
Evidence codes: IBA biological aspect of ancestor; IDA direct assay; IMP mutant phenotype

Genes annotated directly (8):
- ACE (angiotensin I converting enzyme): involved in, IDA PMID:15283675; IDA PMID:4322742
- ADAMTS13 (ADAM metallopeptidase with thrombospondin type 1 motif 13): involved in, IDA PMID:11535495
- CPA4 (carboxypeptidase A4): involved in, IDA PMID:20385563
- CPQ (carboxypeptidase Q): involved in, IDA PMID:10206990; IBA
- IDE (insulin degrading enzyme): involved in, IDA PMID:20364150; IBA
- LTA4H (leukotriene A4 hydrolase): involved in, IMP PMID:11675384; IDA PMID:15078870; IDA PMID:18804029; IDA PMID:9774412; 1 more
- NAALADL1 (N-acetylated alpha-linked acidic dipeptidase like 1): involved in, IDA PMID:25752612
- TPP1 (tripeptidyl peptidase 1): involved in, IMP PMID:15158442; IMP PMID:9989590

Genes annotated directly: involved in, IBA (8):
ANPEP ENPEP ERAP1 ERAP2 LVRN NPEPPS NPEPPSP1 TRHDE

Further genes annotated to more specific terms (4):
ECE1, CTSH, LNPEP, MME

GO term: peptide catabolic process
The chemical reactions and pathways resulting in the breakdown of peptides, compounds of 2 or more (but usually less than 100) amino acids where the alpha carboxyl group of one is bound to the alpha amino group of another.
Identifier: GO:0043171
Synonyms: peptide breakdown; peptide catabolism; peptide degradation
Parent terms: is a peptide metabolic process; is a catabolic process
Child terms with annotated genes: neuropeptide catabolic process (5)
